GO term: maintenance of mitotic sister chromatid cohesion
Species: Macaca mulatta
Database: Gene Ontology annotations
Description: The process in which the association between sister chromatids of a replicated chromosome is maintained as chromosomes condense, attach to the spindle in a bipolar orientation, and congress to the metaphase plate during a mitotic cell cycle.
Identifier: GO:0034088
Parent terms: is a maintenance of sister chromatid cohesion; part of mitotic sister chromatid cohesion
Aspect: biological process
Evidence codes: IBA biological aspect of ancestor; IEA electronic annotation

Genes annotated directly (4):
- DSCC1 (DNA replication and sister chromatid cohesion 1): involved in, IBA; IEA
- MAU2 (MAU2 sister chromatid cohesion factor): involved in, IBA; IEA
- NIPBL (NIPBL cohesin loading factor): involved in, IEA
- RB1 (RB transcriptional corepressor 1): involved in, IEA
